Set: TGIF1
Species: Homo sapiens
Database: Harmonizome dataset Pathway Commons Protein-Protein Interactions
Description: TGFB-induced factor homeobox 1. The protein encoded by this gene is a member of the three-amino acid loop extension (TALE) superclass of atypical homeodomains. TALE homeobox proteins are highly conserved transcription regulators. This particular homeodomain binds to a previously characterized retinoid X receptor responsive element from the cellular retinol-binding protein II promoter. In addition to its role in inhibiting 9-cis-retinoic acid-dependent RXR alpha transcription activation of the retinoic acid responsive element, the protein is an active transcriptional co-repressor of SMAD2 and may participate in the transmission of nuclear signals during development and in the adult. Mutations in this gene are associated with holoprosencephaly type 4, which is a structural anomaly of the brain. Alternative splicing has been observed at this locus and multiple splice variants encoding distinct isoforms are described. [provided by RefSeq, Jul 2013] (NCBI Entrez Gene Database, 7050)
Link: http://www.ncbi.nlm.nih.gov/gene/7050
Set type: interacting protein
Association: protein-protein associations from low-throughput or high-throughput protein-protein interaction data
Measurement: association by data aggregation

Genes (30):
A2M, APP, AR, CTBP1, CTBP2, EEF1A1, ELAVL1, FOXH1, HDAC1, HMGB1, IRF2BP1, JUN, LGALS8, LRIF1, MAPK1, MAPK3, MDFI, MED31, MKKS, NRF1, PML, RIF1, SDAD1, SIN3A, SMAD1,
SMAD2, SMAD3, SMAD4, STK16, WWP1
